Organism: Homo sapiens
Source: miEAA, NPInter mature

microRNAs (22):
- hsa-miR-373-3p
- hsa-miR-642a-5p
- hsa-miR-3163
- hsa-miR-150-3p
- hsa-miR-3148
- hsa-miR-34c-3p
- hsa-miR-616-3p
- hsa-miR-873-5p
- hsa-miR-548c-3p
- hsa-miR-448
- hsa-miR-205-3p
- hsa-miR-21-3p
- hsa-miR-589-3p
- hsa-miR-3143
- hsa-miR-365a-3p
- hsa-miR-664a-3p
- hsa-miR-128-3p
- hsa-miR-579-3p
- hsa-miR-138-2-3p
- hsa-miR-139-3p
- hsa-miR-335-3p
- hsa-miR-545-3p

microRNA set: PDP1
